Therapeutic Target Database, successful target

Drugs by highest clinical status
Approved: Benralizumab (modulator)
Phase 1: CSL311
Investigative: YM90709 (antagonist)

Function: The alpha chain binds to IL5. This is the receptor for interleukin-5.
Class: Cytokine receptor
Synonyms: Interleukin-5 receptor subunit alpha; IL5R; IL-5RA; IL-5R-alpha; IL-5R subunit alpha; IL-5 receptor subunit alpha; CDw125; CD125
Gene: IL5RA
Target: Interleukin 5 receptor alpha (IL5RA)
